Relations of Homo sapiens ANKRD39 in MSigDB transcription factor motif sets, through Pathway Commons

ANKRD39 has its expression controlled by ATP12A; FOXA2; HMX1; KLF12; NF1; POU2F1; STAT5B; TCF3; ZHX2.